# GOBP_VITAMIN_BIOSYNTHETIC_PROCESS

Organism: Mus musculus
Source: MSigDB 2026.2.Mm, GO biological process

vitamin biosynthetic process

Members (27):
Akr1a1 Ces1e Cyp24a1 Cyp27a1 Cyp27b1 Cyp2r1 Cyp3a13 Gfi1 Gsto1 Gulo Ifng Nfkb1 Pdxk Pltp Pnpo Rfk Rgn Slc19a2 Slc19a3 Slc25a19 Snai1 Snai2 Thtpa Tnf Tpk1
Ubiad1 Vkorc1

Exact source: GO:0009110
